Relations of Homo sapiens OTOP1 in curated interaction databases, through Pathway Commons

OTOP1 interacts with NR3C1 (BioGRID) [PMID 31182584]; OSBPL8 (BioGRID) [PMID 33961781]; SEMG1 (BioGRID) [PMID 33961781]; SEMG2 (BioGRID) [PMID 33961781].